Organism: Xenopus laevis
Source: Alliance of Genome Resources disease annotations
Evidence codes: IEA electronic annotation

Associated genes (2):
- gch1.L (GTP cyclohydrolase 1 L homeolog): implicated via orthology, IEA based on GCH1 (Hsa)
- gch1.S (GTP cyclohydrolase 1 S homeolog): implicated via orthology, IEA based on GCH1 (Hsa)

Disease: DOPA-responsive dystonia
A dystonia characterized by generalized dystonia, diurnal fluctuation of symptoms, and a dramatic therapeutic response to L-dopa that has material basis in heterozygous mutation in the GCH1 gene on chromosome 14q13.
Identifier: DOID:0090043
Synonyms: autosomal dominant Segawa syndrome; DOPA-responsive dystonia, autosomal dominant; DOPA-responsive dystonia with or without hyperphenylalaninemia; DRD; dystonia 5; dystonia 5, Dopa-responsive type
Parent terms: is a autosomal dominant disease; is a autosomal recessive disease; is a dystonia
